Organism: Homo sapiens
Source: miEAA, GO Annotations indirect mature

microRNAs (603):
hsa-let-7b-5p hsa-let-7c-5p hsa-let-7d-3p hsa-let-7e-3p hsa-miR-1-3p hsa-miR-100-3p hsa-miR-100-5p hsa-miR-101-3p hsa-miR-106a-3p hsa-miR-106a-5p hsa-miR-106b-5p hsa-miR-107 hsa-miR-10a-5p hsa-miR-1180-3p hsa-miR-1180-5p hsa-miR-1183 hsa-miR-1206 hsa-miR-122-3p hsa-miR-122-5p hsa-miR-1224-3p hsa-miR-1225-3p hsa-miR-1233-3p hsa-miR-1234-3p hsa-miR-1236-3p hsa-miR-124-3p
hsa-miR-1245a hsa-miR-1245b-5p hsa-miR-1247-3p hsa-miR-1252-5p hsa-miR-1255a hsa-miR-1255b-5p hsa-miR-1257 hsa-miR-125a-5p hsa-miR-1273c hsa-miR-1273h-5p hsa-miR-1277-5p hsa-miR-128-3p hsa-miR-1289 hsa-miR-129-5p hsa-miR-1292-3p hsa-miR-1293 hsa-miR-1302 hsa-miR-1304-3p hsa-miR-1307-3p hsa-miR-130a-3p hsa-miR-130b-3p hsa-miR-130b-5p hsa-miR-132-3p hsa-miR-1323 hsa-miR-134-3p
hsa-miR-139-5p hsa-miR-142-5p hsa-miR-143-3p hsa-miR-144-3p hsa-miR-145-3p hsa-miR-1468-3p hsa-miR-148a-3p hsa-miR-148a-5p hsa-miR-148b-3p hsa-miR-149-3p hsa-miR-150-5p hsa-miR-152-3p hsa-miR-155-5p hsa-miR-15a-5p hsa-miR-16-5p hsa-miR-17-3p hsa-miR-17-5p hsa-miR-181a-3p hsa-miR-181a-5p hsa-miR-181b-5p hsa-miR-181c-5p hsa-miR-181d-5p hsa-miR-182-3p hsa-miR-1825 hsa-miR-1827
hsa-miR-184 hsa-miR-186-3p hsa-miR-18a-5p hsa-miR-18b-5p hsa-miR-1908-5p hsa-miR-190a-3p hsa-miR-191-5p hsa-miR-1910-3p hsa-miR-1915-3p hsa-miR-1915-5p hsa-miR-192-5p hsa-miR-193a-3p hsa-miR-193a-5p hsa-miR-193b-3p hsa-miR-196b-5p hsa-miR-1976 hsa-miR-199a-3p hsa-miR-19a-3p hsa-miR-19b-3p hsa-miR-200c-5p hsa-miR-204-3p hsa-miR-205-5p hsa-miR-2052 hsa-miR-20a-5p hsa-miR-20b-5p
hsa-miR-21-5p hsa-miR-2110 hsa-miR-2115-5p hsa-miR-212-3p hsa-miR-215-5p hsa-miR-216a-3p hsa-miR-218-2-3p hsa-miR-218-5p hsa-miR-219a-2-3p hsa-miR-219b-3p hsa-miR-22-3p hsa-miR-223-5p hsa-miR-224-5p hsa-miR-2276-3p hsa-miR-23b-3p hsa-miR-24-3p hsa-miR-2467-3p hsa-miR-25-5p hsa-miR-2681-5p hsa-miR-26a-5p hsa-miR-26b-5p hsa-miR-27a-3p hsa-miR-27b-3p hsa-miR-27b-5p hsa-miR-297
hsa-miR-29a-3p hsa-miR-29b-3p hsa-miR-301a-3p hsa-miR-301b-3p hsa-miR-302a-3p hsa-miR-302b-3p hsa-miR-302c-3p hsa-miR-302d-3p hsa-miR-302e hsa-miR-302f hsa-miR-3065-5p hsa-miR-30a-5p hsa-miR-30b-3p hsa-miR-30b-5p hsa-miR-30c-1-3p hsa-miR-30c-2-3p hsa-miR-3120-3p hsa-miR-3122 hsa-miR-3129-3p hsa-miR-3136-3p hsa-miR-3138 hsa-miR-3142 hsa-miR-3150a-3p hsa-miR-3153 hsa-miR-3154
hsa-miR-3159 hsa-miR-3160-3p hsa-miR-3160-5p hsa-miR-3161 hsa-miR-3163 hsa-miR-3178 hsa-miR-3180 hsa-miR-3180-3p hsa-miR-3188 hsa-miR-3190-3p hsa-miR-3190-5p hsa-miR-3191-3p hsa-miR-3192-5p hsa-miR-3196 hsa-miR-3198 hsa-miR-3199 hsa-miR-32-5p hsa-miR-3200-5p hsa-miR-320a-3p hsa-miR-320b hsa-miR-320c hsa-miR-320d hsa-miR-320e hsa-miR-324-3p hsa-miR-326
hsa-miR-328-3p hsa-miR-330-5p hsa-miR-331-3p hsa-miR-335-5p hsa-miR-338-3p hsa-miR-33a-3p hsa-miR-33a-5p hsa-miR-33b-3p hsa-miR-33b-5p hsa-miR-340-5p hsa-miR-34a-5p hsa-miR-34c-5p hsa-miR-3529-3p hsa-miR-3609 hsa-miR-361-3p hsa-miR-3612 hsa-miR-3613-3p hsa-miR-3615 hsa-miR-362-5p hsa-miR-363-5p hsa-miR-3646 hsa-miR-365a-5p hsa-miR-365b-5p hsa-miR-3664-3p hsa-miR-3664-5p
hsa-miR-3666 hsa-miR-3671 hsa-miR-3672 hsa-miR-3675-3p hsa-miR-3680-3p hsa-miR-3681-3p hsa-miR-3683 hsa-miR-3689a-3p hsa-miR-3689a-5p hsa-miR-3689b-3p hsa-miR-3689b-5p hsa-miR-3689c hsa-miR-3689e hsa-miR-3689f hsa-miR-3691-5p hsa-miR-3692-3p hsa-miR-3714 hsa-miR-371a-5p hsa-miR-371b-5p hsa-miR-372-3p hsa-miR-372-5p hsa-miR-373-3p hsa-miR-373-5p hsa-miR-375-3p hsa-miR-376b-5p
hsa-miR-376c-3p hsa-miR-376c-5p hsa-miR-377-5p hsa-miR-378a-5p hsa-miR-383-3p hsa-miR-3907 hsa-miR-3913-5p hsa-miR-3918 hsa-miR-3921 hsa-miR-3924 hsa-miR-3926 hsa-miR-3929 hsa-miR-3939 hsa-miR-3973 hsa-miR-4251 hsa-miR-4257 hsa-miR-4258 hsa-miR-4264 hsa-miR-4271 hsa-miR-4276 hsa-miR-4279 hsa-miR-4284 hsa-miR-4289 hsa-miR-4294 hsa-miR-4295
hsa-miR-4298 hsa-miR-4302 hsa-miR-4305 hsa-miR-4309 hsa-miR-4310 hsa-miR-4314 hsa-miR-4327 hsa-miR-4329 hsa-miR-4429 hsa-miR-4433a-3p hsa-miR-4438 hsa-miR-4453 hsa-miR-4478 hsa-miR-4481 hsa-miR-4483 hsa-miR-4486 hsa-miR-4487 hsa-miR-4495 hsa-miR-449a hsa-miR-449b-5p hsa-miR-4504 hsa-miR-4505 hsa-miR-4508 hsa-miR-450a-1-3p hsa-miR-450a-2-3p
hsa-miR-450b-5p hsa-miR-451b hsa-miR-452-5p hsa-miR-4520-3p hsa-miR-4524a-3p hsa-miR-4524b-3p hsa-miR-4534 hsa-miR-4537 hsa-miR-4538 hsa-miR-454-3p hsa-miR-454-5p hsa-miR-455-3p hsa-miR-4635 hsa-miR-4638-5p hsa-miR-4639-3p hsa-miR-4646-5p hsa-miR-4648 hsa-miR-4649-3p hsa-miR-4650-5p hsa-miR-4653-5p hsa-miR-4662a-5p hsa-miR-4668-5p hsa-miR-4671-3p hsa-miR-4676-3p hsa-miR-4676-5p
hsa-miR-4682 hsa-miR-4684-5p hsa-miR-4685-5p hsa-miR-4695-3p hsa-miR-4695-5p hsa-miR-4707-3p hsa-miR-4708-5p hsa-miR-4712-5p hsa-miR-4719 hsa-miR-4722-3p hsa-miR-4722-5p hsa-miR-4724-3p hsa-miR-4725-3p hsa-miR-4726-3p hsa-miR-4728-5p hsa-miR-4731-5p hsa-miR-4735-3p hsa-miR-4735-5p hsa-miR-4738-3p hsa-miR-4740-3p hsa-miR-4745-5p hsa-miR-4752 hsa-miR-4762-5p hsa-miR-4764-3p hsa-miR-4768-3p
hsa-miR-4770 hsa-miR-4771 hsa-miR-4777-5p hsa-miR-4786-5p hsa-miR-4795-5p hsa-miR-4796-3p hsa-miR-4797-3p hsa-miR-484 hsa-miR-485-5p hsa-miR-496 hsa-miR-497-5p hsa-miR-5003-3p hsa-miR-500a-5p hsa-miR-500b-5p hsa-miR-5011-5p hsa-miR-502-5p hsa-miR-505-5p hsa-miR-507 hsa-miR-508-3p hsa-miR-5089-5p hsa-miR-5093 hsa-miR-510-3p hsa-miR-510-5p hsa-miR-511-3p hsa-miR-512-3p
hsa-miR-512-5p hsa-miR-514a-5p hsa-miR-516a-5p hsa-miR-5186 hsa-miR-5189-3p hsa-miR-518a-5p hsa-miR-518d-5p hsa-miR-518e-5p hsa-miR-518f-5p hsa-miR-5191 hsa-miR-5197-5p hsa-miR-519a-3p hsa-miR-519a-5p hsa-miR-519b-3p hsa-miR-519b-5p hsa-miR-519c-3p hsa-miR-519c-5p hsa-miR-519d-3p hsa-miR-520a-3p hsa-miR-520b-3p hsa-miR-520c-3p hsa-miR-520c-5p hsa-miR-520d-3p hsa-miR-520e-3p hsa-miR-520f-3p
hsa-miR-520g-3p hsa-miR-520h hsa-miR-522-5p hsa-miR-523-5p hsa-miR-526a-5p hsa-miR-526b-3p hsa-miR-526b-5p hsa-miR-527 hsa-miR-539-5p hsa-miR-541-3p hsa-miR-541-5p hsa-miR-548ac hsa-miR-548ae-3p hsa-miR-548ah-3p hsa-miR-548ah-5p hsa-miR-548aj-3p hsa-miR-548aj-5p hsa-miR-548am-3p hsa-miR-548an hsa-miR-548aq-3p hsa-miR-548au-3p hsa-miR-548aw hsa-miR-548az-5p hsa-miR-548bb-3p hsa-miR-548c-3p
hsa-miR-548d-3p hsa-miR-548f-5p hsa-miR-548g-5p hsa-miR-548h-3p hsa-miR-548j-3p hsa-miR-548l hsa-miR-548n hsa-miR-548o-3p hsa-miR-548s hsa-miR-548t-5p hsa-miR-548x-3p hsa-miR-548x-5p hsa-miR-548z hsa-miR-549a-3p hsa-miR-550a-3p hsa-miR-552-5p hsa-miR-556-5p hsa-miR-557 hsa-miR-5571-3p hsa-miR-5571-5p hsa-miR-558 hsa-miR-5582-3p hsa-miR-5583-5p hsa-miR-5584-3p hsa-miR-5585-5p
hsa-miR-5586-5p hsa-miR-5589-5p hsa-miR-5590-3p hsa-miR-567 hsa-miR-568 hsa-miR-5691 hsa-miR-5692a hsa-miR-574-5p hsa-miR-575 hsa-miR-578 hsa-miR-5787 hsa-miR-581 hsa-miR-582-3p hsa-miR-582-5p hsa-miR-584-5p hsa-miR-588 hsa-miR-603 hsa-miR-606 hsa-miR-607 hsa-miR-6077 hsa-miR-6083 hsa-miR-6086 hsa-miR-6088 hsa-miR-6124 hsa-miR-6125
hsa-miR-6126 hsa-miR-6127 hsa-miR-613 hsa-miR-615-3p hsa-miR-616-5p hsa-miR-619-5p hsa-miR-629-5p hsa-miR-635 hsa-miR-637 hsa-miR-640 hsa-miR-646 hsa-miR-6499-3p hsa-miR-6499-5p hsa-miR-650 hsa-miR-6506-5p hsa-miR-6508-5p hsa-miR-651-3p hsa-miR-6511a-5p hsa-miR-6513-3p hsa-miR-6513-5p hsa-miR-6514-5p hsa-miR-6516-3p hsa-miR-6516-5p hsa-miR-652-5p hsa-miR-658
hsa-miR-659-3p hsa-miR-660-5p hsa-miR-663a hsa-miR-663b hsa-miR-665 hsa-miR-670-3p hsa-miR-6716-5p hsa-miR-6724-5p hsa-miR-6727-3p hsa-miR-6730-5p hsa-miR-6732-3p hsa-miR-6733-3p hsa-miR-6733-5p hsa-miR-6739-5p hsa-miR-6741-3p hsa-miR-6745 hsa-miR-6747-3p hsa-miR-6748-5p hsa-miR-6751-5p hsa-miR-6752-5p hsa-miR-6756-5p hsa-miR-6758-5p hsa-miR-6760-3p hsa-miR-6761-5p hsa-miR-6763-5p
hsa-miR-6764-5p hsa-miR-6766-5p hsa-miR-6773-5p hsa-miR-6774-5p hsa-miR-6778-3p hsa-miR-6779-5p hsa-miR-6780a-3p hsa-miR-6780a-5p hsa-miR-6780b-5p hsa-miR-6781-5p hsa-miR-6782-3p hsa-miR-6785-5p hsa-miR-6787-3p hsa-miR-6787-5p hsa-miR-6788-5p hsa-miR-6789-3p hsa-miR-6790-3p hsa-miR-6792-5p hsa-miR-6794-3p hsa-miR-6799-5p hsa-miR-6803-5p hsa-miR-6805-3p hsa-miR-6806-5p hsa-miR-6807-5p hsa-miR-6808-5p
hsa-miR-6810-5p hsa-miR-6816-5p hsa-miR-6817-3p hsa-miR-6818-5p hsa-miR-6821-3p hsa-miR-6833-5p hsa-miR-6835-5p hsa-miR-6837-5p hsa-miR-6840-3p hsa-miR-6841-3p hsa-miR-6842-5p hsa-miR-6844 hsa-miR-6849-3p hsa-miR-6856-5p hsa-miR-6857-5p hsa-miR-6864-3p hsa-miR-6864-5p hsa-miR-6867-5p hsa-miR-6871-5p hsa-miR-6873-3p hsa-miR-6874-5p hsa-miR-6877-5p hsa-miR-6881-5p hsa-miR-6883-5p hsa-miR-6884-5p
hsa-miR-6890-3p hsa-miR-6893-5p hsa-miR-7-5p hsa-miR-7106-5p hsa-miR-7107-5p hsa-miR-7108-5p hsa-miR-7110-3p hsa-miR-7110-5p hsa-miR-7114-3p hsa-miR-7114-5p hsa-miR-7151-3p hsa-miR-7155-3p hsa-miR-7156-3p hsa-miR-7157-5p hsa-miR-7160-5p hsa-miR-744-5p hsa-miR-758-5p hsa-miR-760 hsa-miR-766-5p hsa-miR-769-3p hsa-miR-769-5p hsa-miR-770-5p hsa-miR-7705 hsa-miR-7850-5p hsa-miR-7854-3p
hsa-miR-7973 hsa-miR-7977 hsa-miR-8052 hsa-miR-8055 hsa-miR-8056 hsa-miR-8067 hsa-miR-8070 hsa-miR-8071 hsa-miR-8079 hsa-miR-8082 hsa-miR-8084 hsa-miR-8485 hsa-miR-877-3p hsa-miR-877-5p hsa-miR-887-5p hsa-miR-890 hsa-miR-892c-3p hsa-miR-9-5p hsa-miR-92a-3p hsa-miR-92b-3p hsa-miR-92b-5p hsa-miR-93-5p hsa-miR-940 hsa-miR-941 hsa-miR-95-5p
hsa-miR-98-5p hsa-miR-99a-5p hsa-miR-99b-5p

microRNA set: lysosome organization (GO:0007040)
